Organism: Mus musculus
Source: miEAA, GO Annotations indirect mature

microRNAs (13):
mmu-miR-200c-3p, mmu-miR-340-5p, mmu-miR-466l-3p, mmu-miR-297c-5p, mmu-miR-669n, mmu-miR-136-5p, mmu-miR-1912-3p, mmu-miR-592-5p, mmu-miR-30e-5p, mmu-miR-129-5p, mmu-miR-297b-5p, mmu-miR-297a-5p, mmu-miR-758-3p

microRNA set: NMDA glutamate receptor clustering (GO:0097114)
